# Paricalcitol

Organism: Homo sapiens
Source: DSigDB
Evidence: text mining of abstracts

Genes named with it (11):
- ACE (angiotensin I converting enzyme): PMID 21055801, 24089163, 24198271, 23931873, 25095656, 22517117
- ALB (albumin): PMID 21716260, 21561543, 23320973, 21242674, 22763025, 24089164
- CASR (calcium sensing receptor): PMID 24403195, 20200094, 20204178, 20151157, 21524244, 23926179
- DIANPH: PMID 21561543, 20182412, 20504837, 23787544, 23599705, 22763025
- FGF23 (fibroblast growth factor 23): PMID 24500308, 20200094, 22140123, 22140123, 22040818, 22293059
- IL10 (interleukin 10): PMID 24511210, 23426718, 23468534, 23186077, 23186077
- IL6 (interleukin 6): PMID 23335378, 24511210, 20007751, 23426718, 22169009, 24434153
- OPTN (optineurin): PMID 19259778, 19259778, 23335378, 20007751, 22531461, 23364629
- PTH (parathyroid hormone): PMID 22996597, 21561542, 23311404, 22523119, 23013943, 21786580
- TNF (tumor necrosis factor): PMID 19259778, 20736134, 24511210, 19948844, 20007751, 22025118
- VDR (vitamin D receptor): PMID 22996597, 21561542, 24403195, 22523119, 21478328, 21625082
